# cell cortex

Organism: Bos taurus
Source: Gene Ontology annotations
Aspect: cellular component
Evidence codes: IBA biological aspect of ancestor; IDA direct assay; IEA electronic annotation; ISS sequence or structural similarity

The region of a cell that lies just beneath the plasma membrane and often, but not always, contains a network of actin filaments and associated proteins.

Genes annotated directly (15):
- INSC (INSC spindle orientation adaptor protein): colocalizes with, IEA | located in, IEA
- CTNNB1 (catenin beta 1): located in, ISS
- GNAI1 (G protein subunit alpha i1): located in, IEA; ISS
- RHOA (ras homolog family member A): located in, ISS; IEA
- NLRP5 (NLR family pyrin domain containing 5): is active in, IBA | located in, IDA (part of egg cell; part of early embryo) PMID:16753072; IDA (part of early embryo; part of egg cell) PMID:16753072; ISS
- SEPTIN2 (septin 2): colocalizes with, ISS | located in, IEA
- EPB41 (erythrocyte membrane protein band 4.1): located in, ISS; IEA
- PARD3 (par-3 family cell polarity regulator): is active in, IBA | located in, IEA
- MYL12B (myosin, light chain 12B, regulatory): located in, ISS; IEA
- ERMN (ermin): is active in, IBA | located in, IEA
- OOEP (oocyte expressed protein): located in, ISS
- GRB2 (growth factor receptor bound protein 2): is active in, IEA
- FRMPD1 (FERM and PDZ domain containing 1): colocalizes with, IEA
- SCIN (scinderin): located in, IDA PMID:2153078
- WASF1 (WASP family member 1): located in, IDA (part of oocyte) PMID:15581863

Genes annotated directly: located in, IEA (81):
ADD3 ARF6 ASTN2 AXIN1 BFSP1 BFSP2 C2CD5 CD302 CEP85 CLIC5 CNKSR1 COBL COBLL1 CORO1A CRIP2 CTTNBP2 DBNL DCTN1 DCTN4 DST EPB41L1 EPB41L2 EPB41L3 EPS8 EZR
FGF1 FIGNL2 FNBP1 FNBP1L GIPC1 GLRX3 GRM7 HAX1 HMCN1 HMCN2 ILK IQGAP1 ITPR2 KANK1 KCNC3 KDF1 KIF21A LASP1 MARCKS MELK MICAL3 MKLN1 MPP7 MYH9 MYL12A
MYO10 MYO1C MYO1D MYO7A MYO9B NEDD4 NEDD9 NRBP1 NUCLEOLIN OR2C1 PAFAH1B1 PHLDB2 PPFIA1 PRKD1 PTK2 PTK2B PXN RAC1 RASAL3 RIC8A RIC8B RYR1 SNCA SPINK5 SPIRE2
SPTA1 SPTAN1 SPTB SPTBN2 STOX1 TRAF6

Genes annotated directly: is active in, IBA (11):
ACTR2, CLIP2, CLIP3, DYNC1H1, ECT2, FAM110C, GPSM2, PARD6A, PARD6B, PFN4, TBCB

Further genes annotated to more specific terms (84):
- ACTB (actin beta)
- ACTN1 (actinin alpha 1)
- ACTN2 (actinin alpha 2)
- ACTN3 (actinin alpha 3)
- ACTN4 (actinin alpha 4)
- ARHGAP19 (Rho GTPase activating protein 19)
- ARPC5 (actin related protein 2/3 complex subunit 5)
- ARPC5L (actin related protein 2/3 complex subunit 5 like)
- CAPZA1 (capping actin protein of muscle Z-line subunit alpha 1)
- CAPZA2 (capping actin protein of muscle Z-line subunit alpha 2)
- CAPZB (capping actin protein of muscle Z-line subunit beta)
- CDH1 (cadherin 1)
- CNTNAP2 (contactin associated protein 2)
- COTL1 (coactosin like F-actin binding protein 1)
- CTBP2 (C-terminal binding protein 2)
- DLC1 (DLC1 Rho GTPase activating protein)
- DLG4 (discs large MAGUK scaffold protein 4)
- DMTN (dematin actin binding protein)
- DSTN (destrin, actin depolymerizing factor)
- ERC2 (ELKS/RAB6-interacting/CAST family member 2)
- EXOC1 (exocyst complex component 1)
- EXOC2 (exocyst complex component 2)
- EXOC3 (exocyst complex component 3)
- EXOC3L1 (exocyst complex component 3 like 1)
- EXOC3L2 (exocyst complex component 3 like 2)
- EXOC3L4 (exocyst complex component 3 like 4)
- EXOC4 (exocyst complex component 4)
- EXOC5 (exocyst complex component 5)
- EXOC6 (exocyst complex component 6)
- EXOC6B (exocyst complex component 6B)
- EXOC7 (exocyst complex component 7)
- EXOC8 (exocyst complex component 8)
- FLOT1 (flotillin 1)
- GMFB (glia maturation factor beta)
- GMFG (glia maturation factor gamma)
- GSN (gelsolin)
- KRT19 (keratin 19)
- LANCL2 (LanC like glutathione S-transferase 2)
- LLGL1 (LLGL scribble cell polarity complex component 1)
- LOC112443175 (tumor necrosis factor alpha-induced protein 2)
- MAPRE1 (microtubule associated protein RP/EB family member 1)
- MISP (mitotic spindle positioning)
- MTSS2 (MTSS I-BAR domain containing 2)
- MYO1A (myosin IA)
- MYRIP (myosin VIIA and Rab interacting protein)
- NF2 (NF2, moesin-ezrin-radixin like (MERLIN) tumor suppressor)
- OSBPL2 (oxysterol binding protein like 2)
- PCLO (piccolo presynaptic cytomatrix protein)
- PHLDB1 (pleckstrin homology like domain family B member 1)
- PJVK (pejvakin)
- PKD2 (polycystin 2, transient receptor potential cation channel)
- PLEKHH2 (pleckstrin homology, MyTH4 and FERM domain containing H2)
- PLS1 (plastin 1)
- PPFIA3 (PTPRF interacting protein alpha 3)
- PPP1R9B (protein phosphatase 1 regulatory subunit 9B)
- PRKCB (protein kinase C beta)
- RIMS1 (regulating synaptic membrane exocytosis 1)
- RTKN (rhotekin)
- SAPCD2 (suppressor APC domain containing 2)
- SELE (selectin E)
- SEPTIN1 (septin 1)
- SEPTIN10 (septin 10)
- SEPTIN11 (septin 11)
- SEPTIN12 (septin 12)
- SEPTIN14 (septin 14)
- SEPTIN3 (septin 3)
- SEPTIN4 (septin 4)
- SEPTIN5 (septin 5)
- SEPTIN6 (septin 6)
- SEPTIN7 (septin 7)
- SEPTIN8 (septin 8)
- SEPTIN9 (septin 9)
- SH3BP1 (SH3 domain binding protein 1)
- SHROOM2 (shroom family member 2)
- SHROOM4 (shroom family member 4)
- SLC2A1 (solute carrier family 2 member 1)
- SLC4A1 (solute carrier family 4 member 1)
- SPTBN1 (spectrin beta, non-erythrocytic 1)
- SPTBN4 (spectrin beta, non-erythrocytic 4)
- STIMATE (STIM activating enhancer)
- TMC2 (transmembrane channel like 2)
- TMOD1 (tropomodulin 1)
- TNFAIP2 (TNF alpha induced protein 2)
- WDR1 (WD repeat domain 1)

Identifier: GO:0005938
Parent terms: is a cytoplasm; part of cell periphery
Child terms with annotated genes: exocyst (16); septin ring (12); cortical cytoskeleton (57); septin complex (13); cortical endoplasmic reticulum (1); cell cortex region (12)
